Organism: Candidozyma auris
Source: Gene Ontology annotations
Aspect: biological process
Evidence codes: IEA electronic annotation

Genes annotated directly (1):
- B9J08_003387: acts upstream of or within, IEA

GO term: nuclear migration involved in conjugation with cellular fusion
The microtubule-based movement of nuclei towards one another as a prelude to karyogamy in organisms undergoing conjugation with cellular fusion.
Identifier: GO:0000743
Synonyms: nuclear congression
Parent terms: is a nuclear migration along microtubule; part of conjugation with cellular fusion
